Organism: Homo sapiens
Source: miEAA, NPInter mature

microRNAs (2):
- hsa-miR-29b-1-5p
- hsa-miR-29b-3p

microRNA set: Hsa circ 0077179
